Set: branchial muscle
Species: Danio rerio
Database: FishEnrichr library Phenotype GeneRIF
Set type: genes linked to the term through PubMed papers that mention both

Genes (15):
myod1, mkxa, tcf21, msc, myf5, plxna3, crabp2a, unc45b, tbx1, wnt3a, fgf3, crabp2b, crip2, sgcd, unc45a
